Organism: Saccharomyces cerevisiae S288C
Source: Alliance of Genome Resources disease annotations
Evidence codes: IEA electronic annotation

Associated genes (2):
- IRC24 (sepiapterin reductase family protein IRC24): implicated via orthology, IEA based on HSD11B1 (Hsa)
- NRE1 (sepiapterin reductase family protein): implicated via orthology, IEA based on HSD11B1 (Hsa)

Disease: cortisone reductase deficiency
An endocrine system disease characterized by failure to regenerate the active glucocorticoid cortisol from cortisone resulting in adrenal hyperandrogenism.
Identifier: DOID:0090139
Synonyms: 11-beta-hydroxysteroid dehydrogenase, type i, deficiency of; adrenal androgen excess; adrenal hyperandrogenism; CORTRD
Parent terms: is a hyperandrogenism; is a steroid inherited metabolic disorder; is a Hirsutism
Child terms with annotated genes: cortisone reductase deficiency 2 (2)
